Organism: Rattus norvegicus
Source: Rat Genome Database disease ontology annotations
Evidence codes: ISO sequence orthology

Genes annotated directly (1):
- Bscl2 (BSCL2 lipid droplet biogenesis associated, seipin): ISO from CTD; ISO from OMIM

Disease: hereditary spastic paraplegia 17
A hereditary spastic paraplegia that has material basis in mutation in the BSCL2 gene on chromosome 11q12.
Identifier: DOID:0110770
Synonyms: autosomal dominant spastic paraplegia 17; autosomal dominant spastic paraplegia type 17; Silver spastic paraplegia syndrome; Silver syndrome; spastic paraplegia 17; spastic paraplegia-amyotrophy of hands and feet
Parent terms: is a autosomal dominant disease; is a hereditary spastic paraplegia
